Organism: Drosophila melanogaster
Source: Gene Ontology annotations
Aspect: cellular component
Evidence codes: IBA biological aspect of ancestor; IEA electronic annotation

Genes annotated directly (4):
- CG2121 (uncharacterized protein): is active in, IBA
- CG3078 (uncharacterized protein): is active in, IBA
- CG4928 (uncharacterized protein): is active in, IBA
- Pax (Paxillin): located in, IEA

GO term: striated muscle dense body
A vinculin-containing myofibril attachment structure of striated muscle that connects sarcomeres to the extracellular matrix. In nematode body wall muscle, the dense body performs the dual role of Z-disk and costamere.
Identifier: GO:0055120
Parent terms: is a cellular anatomical structure; part of contractile muscle fiber
